# tropicamide

Organism: Homo sapiens
Source: DrugCentral

Targets (7):
- CYP2C9 (cytochrome P450 family 2 subfamily C member 9): pIC50 6; enzyme
- CHRM4 (cholinergic receptor muscarinic 4): pKi 8.46; gpcr
- CHRM5 (cholinergic receptor muscarinic 5): pKi 7.194; gpcr
- CHRM2 (cholinergic receptor muscarinic 2): pKi 7.432; gpcr
- CYP2C19 (cytochrome P450 family 2 subfamily C member 19): pIC50 6; enzyme
- CHRM3 (cholinergic receptor muscarinic 3): antagonist; mechanism of action; pKi 7.523; gpcr
- CHRM1 (cholinergic receptor muscarinic 1): pKi 7.167; gpcr
